microRNA set: YAP1
Species: Homo sapiens
Database: miEAA, TransmiR Transcription factors precursor

microRNAs (295):
hsa-mir-4797, hsa-mir-568, hsa-mir-325, hsa-mir-603, hsa-mir-614, hsa-mir-4470, hsa-mir-4495, hsa-mir-3120, hsa-mir-1245b, hsa-mir-558, hsa-mir-1910, hsa-mir-193b, hsa-mir-6782, hsa-mir-214, hsa-mir-3611, hsa-mir-3115, hsa-mir-5697, hsa-mir-3134, hsa-mir-3922, hsa-mir-3165, hsa-mir-548d-1, hsa-mir-6856, hsa-mir-584, hsa-mir-8087, hsa-mir-3614,
hsa-mir-5700, hsa-mir-6756, hsa-mir-5690, hsa-mir-6737, hsa-mir-661, hsa-mir-6729, hsa-mir-6746, hsa-mir-1182, hsa-mir-8073, hsa-mir-1302-5, hsa-mir-143, hsa-mir-7850, hsa-mir-5191, hsa-mir-5584, hsa-mir-4438, hsa-mir-139, hsa-mir-4452, hsa-mir-3926-2, hsa-mir-3121, hsa-mir-5590, hsa-mir-6875, hsa-mir-5003, hsa-mir-7848, hsa-mir-6081, hsa-let-7a-3,
hsa-mir-8086, hsa-mir-4506, hsa-mir-5580, hsa-mir-4435-2, hsa-mir-6745, hsa-mir-486-2, hsa-mir-4301, hsa-mir-548u, hsa-mir-4764, hsa-mir-4690, hsa-mir-22, hsa-mir-5009, hsa-mir-3973, hsa-mir-6730, hsa-mir-7156, hsa-mir-140, hsa-mir-3198-2, hsa-mir-6510, hsa-mir-149, hsa-mir-6762, hsa-mir-4725, hsa-mir-4258, hsa-let-7i, hsa-mir-1262, hsa-mir-12125,
hsa-mir-7150, hsa-mir-486-1, hsa-mir-3124, hsa-mir-4451, hsa-mir-6827, hsa-mir-26b, hsa-mir-3142, hsa-mir-620, hsa-mir-4676, hsa-mir-3926-1, hsa-mir-25, hsa-mir-6883, hsa-mir-6870, hsa-mir-3646, hsa-mir-1226, hsa-mir-6134, hsa-mir-24-1, hsa-mir-580, hsa-mir-548ac, hsa-mir-106b, hsa-mir-4439, hsa-mir-8078, hsa-mir-10527, hsa-mir-3648-2, hsa-mir-649,
hsa-mir-4450, hsa-mir-3156-2, hsa-mir-4648, hsa-mir-3159, hsa-mir-6503, hsa-mir-93, hsa-mir-1243, hsa-mir-6513, hsa-mir-3181, hsa-mir-466, hsa-mir-4263, hsa-mir-4260, hsa-mir-6079, hsa-mir-3650, hsa-mir-4528, hsa-mir-3167, hsa-mir-4793, hsa-mir-9986, hsa-mir-1245a, hsa-mir-4521, hsa-mir-1249, hsa-mir-3691, hsa-mir-6736, hsa-mir-3529, hsa-mir-21,
hsa-mir-454, hsa-mir-554, hsa-mir-5692b, hsa-mir-619, hsa-mir-4282, hsa-mir-3146, hsa-mir-2682, hsa-mir-5094, hsa-mir-548m, hsa-mir-4708, hsa-mir-8082, hsa-mir-1296, hsa-mir-4462, hsa-mir-548h-3, hsa-mir-6891, hsa-mir-583, hsa-mir-4772, hsa-mir-4310, hsa-mir-190a, hsa-mir-3622a, hsa-mir-4492, hsa-mir-6124, hsa-mir-887, hsa-mir-591, hsa-mir-27b,
hsa-mir-130a, hsa-mir-548aw, hsa-mir-4511, hsa-mir-3183, hsa-mir-1178, hsa-mir-3196, hsa-mir-4802, hsa-mir-10397, hsa-let-7b, hsa-mir-4763, hsa-mir-4505, hsa-mir-4519, hsa-mir-3690-2, hsa-mir-612, hsa-mir-590, hsa-mir-6853, hsa-mir-2355, hsa-mir-301a, hsa-mir-216a, hsa-mir-7-1, hsa-mir-3680-2, hsa-mir-3936, hsa-mir-1200, hsa-mir-10526, hsa-mir-12136,
hsa-mir-9898, hsa-mir-3622b, hsa-mir-181d, hsa-mir-3119-2, hsa-mir-5689, hsa-mir-6876, hsa-mir-4483, hsa-mir-3174, hsa-mir-4738, hsa-mir-6889, hsa-mir-3675, hsa-mir-6742, hsa-mir-601, hsa-mir-4645, hsa-mir-4432, hsa-mir-4296, hsa-mir-10522, hsa-mir-4276, hsa-mir-6125, hsa-mir-3156-1, hsa-mir-125b-1, hsa-mir-6828, hsa-mir-4727, hsa-mir-711, hsa-mir-7855,
hsa-mir-10396a, hsa-mir-3149, hsa-mir-4518, hsa-mir-551a, hsa-mir-2116, hsa-mir-4472-2, hsa-mir-30a, hsa-mir-3654, hsa-mir-7107, hsa-mir-4503, hsa-mir-6090, hsa-mir-6773, hsa-mir-936, hsa-mir-642b, hsa-mir-1288, hsa-mir-6878, hsa-mir-6799, hsa-mir-23b, hsa-mir-6823, hsa-mir-4724, hsa-mir-6843, hsa-mir-3192, hsa-mir-760, hsa-let-7a-2, hsa-mir-1180,
hsa-mir-3170, hsa-mir-100, hsa-mir-4744, hsa-mir-4785, hsa-mir-615, hsa-mir-137, hsa-mir-12118, hsa-mir-151a, hsa-mir-365a, hsa-mir-3660, hsa-mir-4289, hsa-mir-217, hsa-mir-3156-3, hsa-mir-6738, hsa-mir-8067, hsa-mir-6075, hsa-mir-3148, hsa-mir-6070, hsa-mir-4508, hsa-mir-6774, hsa-mir-874, hsa-mir-4435-1, hsa-mir-6758, hsa-mir-4636, hsa-mir-6775,
hsa-mir-125b-2, hsa-mir-4293, hsa-mir-4728, hsa-mir-5694, hsa-mir-924, hsa-mir-145, hsa-mir-6814, hsa-let-7c, hsa-mir-335, hsa-mir-3619, hsa-mir-5702, hsa-mir-7853, hsa-mir-4756, hsa-mir-3690-1, hsa-mir-5004, hsa-mir-6872, hsa-mir-365b, hsa-mir-4731, hsa-mir-6772, hsa-mir-1913, hsa-mir-548ar, hsa-mir-5572, hsa-mir-5087, hsa-mir-1287, hsa-mir-3197,
hsa-mir-4681, hsa-mir-146a, hsa-mir-548z, hsa-mir-181c, hsa-mir-4485, hsa-mir-548aq, hsa-mir-548s, hsa-mir-7113, hsa-mir-4796, hsa-mir-99a, hsa-mir-6766, hsa-mir-589, hsa-mir-606, hsa-mir-2052, hsa-mir-2278, hsa-mir-3163, hsa-mir-6886, hsa-mir-4691, hsa-mir-548e, hsa-mir-155
